Organism: Homo sapiens
Source: Harmonizome dataset GO Biological Process Annotations 2015
Set type: biological process

Genes (23):
- UGT2B4 (UDP glucuronosyltransferase family 2 member B4)
- UGT2A3 (UDP glucuronosyltransferase family 2 member A3)
- UGT3A1 (UDP glycosyltransferase family 3 member A1)
- UGT3A2 (UDP glycosyltransferase family 3 member A2)
- UGT1A8 (UDP glucuronosyltransferase family 1 member A8)
- UGT1A6 (UDP glucuronosyltransferase family 1 member A6)
- UGT8 (UDP glycosyltransferase 8)
- UGT1A3 (UDP glucuronosyltransferase family 1 member A3)
- UGDH (UDP-glucose 6-dehydrogenase)
- UGT1A7 (UDP glucuronosyltransferase family 1 member A7)
- UGT1A4 (UDP glucuronosyltransferase family 1 member A4)
- UGT2B7 (UDP glucuronosyltransferase family 2 member B7)
- UGT1A9 (UDP glucuronosyltransferase family 1 member A9)
- UGT1A10 (UDP glucuronosyltransferase family 1 member A10)
- UGT1A5 (UDP glucuronosyltransferase family 1 member A5)
- UGT2B11 (UDP glucuronosyltransferase family 2 member B11)
- SLC35D1 (solute carrier family 35 member D1)
- UGT2B10 (UDP glucuronosyltransferase family 2 member B10)
- UGT2B17 (UDP glucuronosyltransferase family 2 member B17)
- UGP2 (UDP-glucose pyrophosphorylase 2)
- UGT2B15 (UDP glucuronosyltransferase family 2 member B15)
- UGT1A1 (UDP glucuronosyltransferase family 1 member A1)
- UGT2B28 (UDP glucuronosyltransferase family 2 member B28)

Set: cellular glucuronidation
The modification of an organic chemical by the conjugation of glucuronic acid. The substances resulting from glucuronidation are known as glucuronosides (or glucuronides) and are often much more water-soluble than the non-glucuronic acid-containing precursor. (Gene Ontology, GO_0052695)
Link: http://amigo.geneontology.org/amigo/term/GO:0052695
